Organism: Caenorhabditis elegans
Source: Alliance of Genome Resources disease annotations
Evidence codes: IEA electronic annotation

Associated genes (195):
- cyp-35B1: marker via orthology, IEA based on Cyp2e1 (Rno)
- nep-10: marker via orthology, IEA based on Ece1 (Rno)
- cyp-29A3: implicated via orthology, IEA based on Cyp19a1 (Rno)
- ZK287.4: implicated via orthology, IEA based on AMBP (Hsa)
- cyp-33C5: marker via orthology, IEA based on Cyp2e1 (Rno)
- lec-7: marker via orthology, IEA based on Lgals3 (Rno)
- skpo-1: implicated via orthology, IEA based on MPO (Hsa), Mpo (Rno) | marker via orthology, IEA based on Mpo (Rno)
- his-30: marker via orthology, IEA based on H2ax (Rno)
- F23F12.3: implicated via orthology, IEA based on SLC22A2 (Hsa)
- tag-290: implicated via orthology, IEA based on TFPI (Hsa)
- Y55F3BR.2: implicated via orthology, IEA based on TFPI (Hsa)
- lgg-2: marker via orthology, IEA based on Map1lc3a (Rno)
- cts-1 (putative citrate synthase, mitochondrial): implicated via orthology, IEA based on Cs (Rno)
- his-43: marker via orthology, IEA based on H2ax (Rno)
- bec-1: marker via orthology, IEA based on Becn1 (Rno)
- clp-7: marker via orthology, IEA based on Capn1 (Rno)
- cyp-33B1: marker via orthology, IEA based on Cyp2e1 (Rno)
- nex-2: implicated via orthology, IEA based on ANXA5 (Hsa)
- ced-9: marker via orthology, IEA based on Bcl2 (Rno), Bcl2l1 (Rno)
- gpx-1: marker via orthology, IEA based on Gpx4 (Rno)
- mlt-7: marker via orthology, IEA based on Mpo (Rno) | implicated via orthology, IEA based on MPO (Hsa), Mpo (Rno)
- klo-2 (Glycoside hydrolase family 1 protein): marker via orthology, IEA based on Kl (Rno)
- his-3: marker via orthology, IEA based on H2ax (Rno)
- dop-2: implicated via orthology, IEA based on Drd3 (Rno)
- gpx-2: marker via orthology, IEA based on Gpx4 (Rno)
- cyp-35D1: marker via orthology, IEA based on Cyp2e1 (Rno)
- F11E6.8: marker via orthology, IEA based on Met (Rno)
- cyp-33C3: marker via orthology, IEA based on Cyp2e1 (Rno)
- gst-41: marker via orthology, IEA based on GSTP1 (Hsa)
- hsp-1: marker via orthology, IEA based on Hspa8 (Rno)
- tol-1: implicated via orthology, IEA based on Tlr4 (Rno)
- cyp-33E1: marker via orthology, IEA based on Cyp2e1 (Rno)
- asp-7 (Peptidase A1 domain-containing protein): marker via orthology, IEA based on REN (Hsa)
- daf-2: marker via orthology, IEA based on Igf1r (Rno)
- hsp-3: marker via orthology, IEA based on Hspa5 (Rno)
- F59F5.3: marker via orthology, IEA based on Pdgfrb (Rno)
- sir-2.1 (NAD-dependent protein deacetylase sir-2.1): marker via orthology, IEA based on Sirt1 (Rno)
- cyp-14A2: marker via orthology, IEA based on Cyp2e1 (Rno)
- his-12: marker via orthology, IEA based on H2ax (Rno)
- C32F10.8: marker via orthology, IEA based on Gpt (Rno)
- cyp-33C8: marker via orthology, IEA based on Cyp2e1 (Rno)
- zmp-6: implicated via orthology, IEA based on Mmp7 (Rno) | marker via orthology, IEA based on MMP3 (Hsa)
- W01C8.5 (DM13 domain-containing protein): implicated via orthology, IEA based on THBD (Hsa), Thbd (Rno)
- asp-1: marker via orthology, IEA based on REN (Hsa)
- sex-1 (Steroid hormone receptor family member cnr14): marker via orthology, IEA based on PPARG (Hsa) | implicated via orthology, IEA based on Pparg (Rno)
- qui-1: marker via orthology, IEA based on Apaf1 (Rno)
- skpo-2: marker via orthology, IEA based on Mpo (Rno) | implicated via orthology, IEA based on MPO (Hsa), Mpo (Rno)
- his-68: marker via orthology, IEA based on H2ax (Rno)
- his-53: marker via orthology, IEA based on H2ax (Rno)
- sknr-1: marker via orthology, IEA based on Nfe2l2 (Rno)
- aco-1: marker via orthology, IEA based on Aco1 (Rno)
- cyp-34A2: marker via orthology, IEA based on Cyp2e1 (Rno)
- gsr-1: marker via orthology, IEA based on Gsr (Rno)
- cki-2: marker via orthology, IEA based on Cdkn1b (Rno)
- pax-2 (Paired box protein 2 homolog): marker via orthology, IEA based on Pax2 (Rno)
- cyp-34A6 (CYtochrome P450 family): marker via orthology, IEA based on Cyp2e1 (Rno)
- got-2.1: marker via orthology, IEA based on Got2 (Rno)
- his-65: marker via orthology, IEA based on H2ax (Rno)
- clp-4: marker via orthology, IEA based on Capn1 (Rno)
- cyp-33C4: marker via orthology, IEA based on Cyp2e1 (Rno)
- clp-6: marker via orthology, IEA based on Capn1 (Rno)
- dach-1: marker via orthology, IEA based on Cyp2e1 (Rno)
- cyp-44A1: implicated via orthology, IEA based on Cyp27b1 (Rno)
- cbp-1: marker via orthology, IEA based on Ep300 (Rno)
- hda-2: marker via orthology, IEA based on Hdac3 (Rno)
- cyp-34A1: marker via orthology, IEA based on Cyp2e1 (Rno)
- let-23: marker via orthology, IEA based on Egfr (Rno)
- irk-3: marker via orthology, IEA based on Kcnj11 (Rno)
- cyp-35B2: marker via orthology, IEA based on Cyp2e1 (Rno)
- cyp-33C12: marker via orthology, IEA based on Cyp2e1 (Rno)
- src-2: marker via orthology, IEA based on Src (Rno)
- cyp-35A5: marker via orthology, IEA based on Cyp2e1 (Rno)
- mlt-11: implicated via orthology, IEA based on AMBP (Hsa), TFPI (Hsa)
- cyp-33E2: marker via orthology, IEA based on Cyp2e1 (Rno)
- src-1: marker via orthology, IEA based on Src (Rno)
- gpx-4: marker via orthology, IEA based on GPX3 (Hsa), Gpx3 (Rno)
- gst-10: marker via orthology, IEA based on GSTP1 (Hsa), Gstm1 (Rno)
- ntr-1: implicated via orthology, IEA based on Avpr1a (Rno)
- his-35: marker via orthology, IEA based on H2ax (Rno)
- gpx-6: marker via orthology, IEA based on Gpx4 (Rno)
- Y45G12C.3: marker via orthology, IEA based on GSTP1 (Hsa)
- cyp-35A4: marker via orthology, IEA based on Cyp2e1 (Rno)
- cyp-33A1: marker via orthology, IEA based on Cyp2e1 (Rno)
- dhfr-1: marker via orthology, IEA based on Dhfr (Rno)
- pat-3: implicated via orthology, IEA based on Itgb2 (Rno) | marker via orthology, IEA based on ITGB2 (Hsa)
- ver-1: marker via orthology, IEA based on Pdgfra (Rno)
- hsp-4: marker via orthology, IEA based on Hspa5 (Rno)
- asp-12: marker via orthology, IEA based on REN (Hsa)
- cyp-34A7: marker via orthology, IEA based on Cyp2e1 (Rno)
- skn-1: marker via orthology, IEA based on Nfe2l2 (Rno)
- fis-1 (FIS1-related protein fis-1): marker via orthology, IEA based on Fis1 (Rno)
- lin-35: marker via orthology, IEA based on Rb1 (Rno)
- fis-2: marker via orthology, IEA based on Fis1 (Rno)
- oct-1: implicated via orthology, IEA based on Slc22a1 (Rno), Slc22a2 (Rno); IEA based on SLC22A2 (Hsa)
- glb-34: implicated via orthology, IEA based on Mb (Rno) | marker via orthology, IEA based on MB (Hsa), Mb (Rno)
- cyp-35C1: marker via orthology, IEA based on Cyp2e1 (Rno)
- gspd-1: marker via orthology, IEA based on G6pd (Rno)
- F56A4.4: marker via orthology, IEA based on GSTP1 (Hsa)
- lec-8: marker via orthology, IEA based on Lgals3 (Rno)
- cyp-35A3: marker via orthology, IEA based on Cyp2e1 (Rno)
- dct-1 (NIP3 homolog): marker via orthology, IEA based on Bnip3 (Rno)
- asp-4: marker via orthology, IEA based on REN (Hsa)
- enpl-1 (Endoplasmin homolog): implicated via orthology, IEA based on Hsp90b1 (Rno)
- asp-5: marker via orthology, IEA based on REN (Hsa)
- chhy-1: marker via orthology, IEA based on Hyal1 (Rno), Hyal2 (Rno)
- cyp-23A1: marker via orthology, IEA based on Cyp2e1 (Rno)
- srp-8: implicated via orthology, IEA based on Serpinc1 (Rno); IEA based on SERPINA1 (Hsa), SERPINE1 (Hsa), Serpinc1 (Rno) | marker via orthology, IEA based on SERPINC1 (Hsa), SERPINE1 (Hsa)
- cyp-34A5: marker via orthology, IEA based on Cyp2e1 (Rno)
- mls-1: marker via orthology, IEA based on Tbx1 (Rno)
- cki-1: marker via orthology, IEA based on Cdkn1b (Rno)
- F56A4.3: marker via orthology, IEA based on GSTP1 (Hsa)
- F46A8.3: marker via orthology, IEA based on Lgals3 (Rno)
- clp-1: marker via orthology, IEA based on Capn1 (Rno)
- hda-4: marker via orthology, IEA based on Hdac5 (Rno)
- cyp-34A8: marker via orthology, IEA based on Cyp2e1 (Rno)
- gst-25: marker via orthology, IEA based on GSTP1 (Hsa)
- let-363: implicated via orthology, IEA based on Mtor (Rno)
- pkd-2: marker via orthology, IEA based on Pkd2 (Rno)
- nep-1: marker via orthology, IEA based on Ece1 (Rno)
- nep-11: marker via orthology, IEA based on Ece1 (Rno)
- asp-16: marker via orthology, IEA based on REN (Hsa)
- ndub-8: marker via orthology, IEA based on Ndufb8 (Rno)
- argn-1: marker via orthology, IEA based on Arg1 (Rno), Arg2 (Rno)
- F56C11.3 (Sulfhydryl oxidase): implicated via orthology, IEA based on GFER (Hsa), Gfer (Rno) | marker via orthology, IEA based on Gfer (Rno)
- atm-1: marker via orthology, IEA based on Atm (Rno)
- daf-4 (Cell surface receptor daf-4;Serine/threonine-protein kinase receptor;receptor protein serine/threonine kinase): implicated via orthology, IEA based on ACVR2B (Hsa)
- pvf-1: marker via orthology, IEA based on Pdgfa (Rno), Pdgfb (Rno)
- cyp-35A1: marker via orthology, IEA based on Cyp2e1 (Rno)
- hsf-1: marker via orthology, IEA based on Hsf1 (Rno)
- cyp-33C7: marker via orthology, IEA based on Cyp2e1 (Rno)
- K05F1.6: implicated via orthology, IEA based on SLC22A2 (Hsa); IEA based on Slc22a1 (Rno), Slc22a2 (Rno)
- xdh-1: implicated via orthology, IEA based on Xdh (Rno)
- hsp-90: implicated via orthology, IEA based on Hsp90aa1 (Rno)
- cyp-35A2: marker via orthology, IEA based on Cyp2e1 (Rno)
- cyp-34A10: marker via orthology, IEA based on Cyp2e1 (Rno)
- cyp-14A5: marker via orthology, IEA based on Cyp2e1 (Rno)
- acn-1: implicated via orthology, IEA based on Ace (Rno) | marker via orthology, IEA based on Ace2 (Rno)
- cyp-33C1: marker via orthology, IEA based on Cyp2e1 (Rno)
- his-33: marker via orthology, IEA based on H2ax (Rno)
- egl-9: marker via orthology, IEA based on Egln1 (Rno), Egln3 (Rno)
- cyp-33C6: marker via orthology, IEA based on Cyp2e1 (Rno)
- T15B7.1: marker via orthology, IEA based on Fgb (Rno), Fgg (Rno) | implicated via orthology, IEA based on FGB (Hsa)
- gpx-3: marker via orthology, IEA based on GPX3 (Hsa), Gpx3 (Rno)
- his-47: marker via orthology, IEA based on H2ax (Rno)
- cyp-14A1: marker via orthology, IEA based on Cyp2e1 (Rno)
- srp-7: marker via orthology, IEA based on SERPINC1 (Hsa) | implicated via orthology, IEA based on Serpinc1 (Rno)
- his-21: marker via orthology, IEA based on H2ax (Rno)
- rme-2: marker via orthology, IEA based on EGF (Hsa), Egf (Rno)
- srp-6: implicated via orthology, IEA based on Serpinc1 (Rno)
- egl-38: marker via orthology, IEA based on Pax2 (Rno)
- asp-15: marker via orthology, IEA based on REN (Hsa)
- adm-4: marker via orthology, IEA based on Adam17 (Rno)
- cwn-1: implicated via orthology, IEA based on Wnt4 (Rno)
- irk-2: marker via orthology, IEA based on Kcnj11 (Rno)
- his-7: marker via orthology, IEA based on H2ax (Rno)
- his-57: marker via orthology, IEA based on H2ax (Rno)
- daf-9: marker via orthology, IEA based on Cyp2e1 (Rno)
- cyp-35B3 (CYtochrome P450 family): marker via orthology, IEA based on Cyp2e1 (Rno)
- cyp-33C2: marker via orthology, IEA based on Cyp2e1 (Rno)
- asp-3: marker via orthology, IEA based on REN (Hsa)
- nep-23: marker via orthology, IEA based on Ece1 (Rno)
- his-51: marker via orthology, IEA based on H2ax (Rno)
- got-2.2: marker via orthology, IEA based on Got2 (Rno)
- cnp-2: implicated via orthology, IEA based on Muc1 (Rno)
- ZK563.2: marker via orthology, IEA based on Slc34a1 (Rno)
- jnk-1: implicated via orthology, IEA based on Mapk8 (Rno)
- gpx-7: marker via orthology, IEA based on Gpx4 (Rno)
- cyp-36A1: marker via orthology, IEA based on Cyp2e1 (Rno)
- cyp-33C11: marker via orthology, IEA based on Cyp2e1 (Rno)
- zmp-5: marker via orthology, IEA based on MMP3 (Hsa)
- egl-15: implicated via orthology, IEA based on Fgfr2 (Rno)
- nsy-1: implicated via orthology, IEA based on Map3k5 (Rno)
- gpx-5: marker via orthology, IEA based on GPX3 (Hsa), Gpx3 (Rno)
- fzo-1: marker via orthology, IEA based on Mfn1 (Rno)
- cyp-33C9: marker via orthology, IEA based on Cyp2e1 (Rno)
- his-61: marker via orthology, IEA based on H2ax (Rno)
- ntr-2: implicated via orthology, IEA based on Avpr1a (Rno)
- gst-1: marker via orthology, IEA based on GSTP1 (Hsa)
- asp-18: marker via orthology, IEA based on REN (Hsa)
- his-19: marker via orthology, IEA based on H2ax (Rno)
- F15E6.6 (Xanthine dehydrogenase): implicated via orthology, IEA based on Xdh (Rno)
- gad-3: implicated via orthology, IEA based on Xdh (Rno)
- cyp-34A9: marker via orthology, IEA based on Cyp2e1 (Rno)
- lin-22: marker via orthology, IEA based on Hes1 (Rno)
- gst-23: marker via orthology, IEA based on GSTP1 (Hsa), Gstm1 (Rno)
- cyp-14A4: marker via orthology, IEA based on Cyp2e1 (Rno)
- F49F1.11: marker via orthology, IEA based on Lgals3 (Rno)
- asp-17: marker via orthology, IEA based on REN (Hsa)
- clp-3: marker via orthology, IEA based on Capn1 (Rno)
- hif-1: implicated via orthology, IEA based on Epas1 (Rno), Hif1a (Rno); IEA based on Hif1a (Rno) | marker via orthology, IEA based on Hif1a (Rno)
- ced-3: marker via orthology, IEA based on Casp3 (Rno), Casp7 (Rno) | implicated via orthology, IEA based on Casp3 (Rno)
- his-16: marker via orthology, IEA based on H2ax (Rno)
- glb-14 (Globin domain-containing protein): implicated via orthology, IEA based on Mb (Rno) | marker via orthology, IEA based on MB (Hsa), Mb (Rno)
- klo-1: marker via orthology, IEA based on Kl (Rno)
- srp-2: marker via orthology, IEA based on SERPINE1 (Hsa) | implicated via orthology, IEA based on Serpinc1 (Rno); IEA based on SERPINE1 (Hsa), Serpinc1 (Rno)

Further genes annotated to more specific terms (3):
dbl-1, tig-2, ZK673.2

Disease: acute kidney failure
Abrupt reduction in kidney function. Acute kidney injury encompasses the entire spectrum of the syndrome including acute kidney failure; ACUTE KIDNEY TUBULAR NECROSIS; and other less severe conditions.
Identifier: DOID:3021
Synonyms: acute kidney failures; Acute Kidney Injuries; Acute Kidney Injury; Acute Kidney Insufficiencies; Acute Kidney Insufficiency; Acute Renal Failure
Parent terms: is a kidney failure
Child terms with annotated genes: hepatorenal syndrome (1); acute kidney tubular necrosis (4)
